Organism: Mus musculus
Source: MSigDB 2026.2.Mm, Mammalian Phenotype Ontology

Members (5):
Fgf18 Gja1 Runx3 Ryk Spry2

Set: MP_SMALL_NEUROCRANIUM
decreased size of the bones of the skull enclosing the brain
Exact source: MP:0030315
